Gene-disease associations from all sources, text mining included, DisGeNET
Organism: Homo sapiens

Classical cystic fibrosis: CFTR
Classical galactosemia, homozygous Duarte-type: GALT
Claustrophobia: CAT, PRL, GPM6A, POMC
Clavicular sclerosis: LRP5
Claw-shaped deformity: MTMR2
Clear Cell Hepatocellular Carcinoma: IDH1
Clear cell hidradenoma: MAML2, CRTC1
Clear cell odontogenic carcinoma: EWSR1, ATF1, GDNF, PLAU
Clear cell sarcoma, of tendons and aponeuroses: ATF1, CD6, BRAF, DDIT3
Clear cell tumor: VHL
Clear-Cell Sugar Tumors: CD1A, CD68, CTSK, TSC1, TSC2
Cleft Lip, Congenital Healed: BMP4
Cleft Palate alone: IRF6
Cleft Palate with Ankyloglossia: TBX22, CPOX, EBP, TBX19
Cleft ala nasi: GRIP1, PORCN, FRAS1, FREM2
Cleft alveolar process of maxilla: PUF60
Cleft anterior mitral valve leaflet: ACTL6A, TRAF7
Cleft at the superior portion of the pinna: GNAI3, PLCB4
Cleft earlobe: COX7B, HCCS, NDUFB11
Cleft helix: EDN1, GNAI3, PLCB4
Cleft in skull base: HYLS1
Cleft leaflet of mitral valve: PTPN11, RAF1
Cleft lip and alveolus: IRF6, MSX1, NECTIN1, TP63
Cleft lip, unilateral, complete: IRF6
Cleft lower alveolar ridge: EIF4A3
Cleft mandible: EIF4A3
Cleft of chin: FGFR2, TWIST1
Cleft of hard palate: UBB, GRHL3, SATB2, TP63
Cleft palate without cleft lip: CPO
Cleft secondary palate: MSX1, KIF3A
Cleft uvula: UBB, GRHL3, SATB2
Cleft vertebral arch: RNU4ATAC
Cleidocranial Dysplasia, Forme Fruste, With Brachydactyly: RUNX2
Climacteric discomfort: BRCA1, MAOA, SLC6A4, CCL21
Clinical Capillary Leak Syndrome: SERPING1
Clinical sepsis: MBL2, TNF, PF4, PROC, MBL3P
Clinically significant macular edema: NHS, PDR, VEGFA
Clinodactyly of the 2nd finger: MED12, CHSY1
Clinodactyly of the 3rd toe: ZNF292, COG8
Clinodactyly of the 4th finger: KCNJ11, ABCC8
